# style

Organism: Homo sapiens
Source: Harmonizome dataset GeneRIF Biological Term Annotations
Set type: biological term
Association: gene-biological term associations from literature-supported statements describing functions of genes
Measurement: association by literature curation

A filiform prolongation of a plant ovary bearing a stigma at its apex. (BRENDA Tissue and Enzyme Source Ontology, BTO_0001313)

Genes (15):
- OPRM1 (opioid receptor mu 1)
- ADIPOQ (adiponectin, C1Q and collagen domain containing)
- LEPQTL1 (Leptin, serum levels of)
- ANKK1 (ankyrin repeat and kinase domain containing 1)
- MAOA (monoamine oxidase A)
- FTO (FTO alpha-ketoglutarate dependent dioxygenase)
- FADS1 (fatty acid desaturase 1)
- DRD2 (dopamine receptor D2)
- FADS2 (fatty acid desaturase 2)
- IL10 (interleukin 10)
- SLC6A4 (solute carrier family 6 member 4)
- PPARD (peroxisome proliferator activated receptor delta)
- EPHA2 (EPH receptor A2)
- OGG1 (8-oxoguanine DNA glycosylase)
- IL6 (interleukin 6)
